aorta development
Homo sapiens, miEAA, miRPathDB GO Biological process mature

microRNAs (5):
hsa-miR-199a-5p, hsa-miR-200a-3p, hsa-miR-29a-3p, hsa-miR-29b-3p, hsa-miR-9-5p
